Organism: Homo sapiens
Source: Enrichr library BioPlanet 2019
Set type: genes taking part in a curated pathway
Resource: https://tripod.nih.gov/bioplanet/

Genes (19):
CASR, GABBR1, GABBR2, GPRC5A, GPRC5B, GPRC5C, GPRC5D, GPRC6A, GRM1, GRM2, GRM3, GRM4, GRM5, GRM6, GRM7, GRM8, TAS1R1, TAS1R2, TAS1R3

Gene list: Class C GPCRs (metabotropic glutamate and pheromone receptors)
